Gene-disease associations from all sources, text mining included, DisGeNET
Organism: Homo sapiens

NEPHROTIC SYNDROME, TYPE 13: NUP205
NEPHROTIC SYNDROME, TYPE 14: SGPL1
NEPHROTIC SYNDROME, TYPE 15: MAGI2, MAGI2-AS3
NEPHROTIC SYNDROME, TYPE 16: KANK2
NEPHROTIC SYNDROME, TYPE 17: NUP85
NEPHROTIC SYNDROME, TYPE 18: NUP133
NEPHROTIC SYNDROME, TYPE 19: NUP160
NEPHROTIC SYNDROME, TYPE 2, SUSCEPTIBILITY TO: NPHS2, AXDND1
NEPHROTIC SYNDROME, TYPE 3: PLCE1, NPHS1, PLCE1-AS1, BRAF
NEPHROTIC SYNDROME, TYPE 4: WT1
NEPHROTIC SYNDROME, TYPE 5, WITH OR WITHOUT OCULAR ABNORMALITIES: LAMB2
NEPHROTIC SYNDROME, TYPE 6: PTPRO
NEPHROTIC SYNDROME, TYPE 7: DGKE, TRIM25, C17orf67
NEPHROTIC SYNDROME, TYPE 8: ARHGDIA
NEPHROTIC SYNDROME, TYPE 9: COQ8B
NEU-LAXOVA SYNDROME 1: PHGDH, PSPH, PSAT1
NEU-LAXOVA SYNDROME 2: PSAT1, PHGDH, MFSD2A
NEUROBLASTOMA, SUSCEPTIBILITY TO, 2: PHOX2B
NEUROBLASTOMA, SUSCEPTIBILITY TO, 3: ALK
NEUROCUTANEOUS MELANOSIS, SOMATIC: NRAS
NEURODEGENERATION WITH ATAXIA, DYSTONIA, AND GAZE PALSY, CHILDHOOD-ONSET: SQSTM1
NEURODEGENERATION WITH BRAIN IRON ACCUMULATION 1, ATYPICAL: PANK2
NEURODEGENERATION WITH BRAIN IRON ACCUMULATION 2 (disorder): PLA2G6
NEURODEGENERATION WITH BRAIN IRON ACCUMULATION 4: C19orf12, PLA2G6
NEURODEGENERATION WITH BRAIN IRON ACCUMULATION 6: COASY
NEURODEGENERATION WITH BRAIN IRON ACCUMULATION 7: REPS1
NEURODEGENERATION WITH BRAIN IRON ACCUMULATION 8: CRAT
NEURODEGENERATION, CHILDHOOD-ONSET, STRESS-INDUCED, WITH VARIABLE ATAXIA AND SEIZURES: ADPRS
NEURODEGENERATION, CHILDHOOD-ONSET, WITH BRAIN ATROPHY: UBTF
NEURODEGENERATION, CHILDHOOD-ONSET, WITH CEREBELLAR ATROPHY: AGTPBP1
NEURODEVELOPMENTAL DISORDER WITH ATAXIC GAIT, ABSENT SPEECH, AND DECREASED CORTICAL WHITE MATTER: RAB11B
NEURODEVELOPMENTAL DISORDER WITH CEREBELLAR ATROPHY AND WITH OR WITHOUT SEIZURES: BRAT1
NEURODEVELOPMENTAL DISORDER WITH DYSMORPHIC FACIES AND DISTAL LIMB ANOMALIES: BPTF
NEURODEVELOPMENTAL DISORDER WITH EPILEPSY AND HYPOPLASIA OF THE CORPUS CALLOSUM: LNPK
NEURODEVELOPMENTAL DISORDER WITH EPILEPSY, CATARACTS, FEEDING DIFFICULTIES, AND DELAYED BRAIN MYELINATION: NACC1
NEURODEVELOPMENTAL DISORDER WITH HYPERKINETIC MOVEMENTS WITHOUT SEIZURES, AUTOSOMAL RECESSIVE: GRIN1
NEURODEVELOPMENTAL DISORDER WITH HYPOTONIA, NEUROPATHY, AND DEAFNESS: SPTBN4
NEURODEVELOPMENTAL DISORDER WITH HYPOTONIA, SEIZURES, AND ABSENT LANGUAGE: HECW2
NEURODEVELOPMENTAL DISORDER WITH IMPAIRED INTELLECTUAL DEVELOPMENT, HYPOTONIA, AND ATAXIA: DOCK3
NEURODEVELOPMENTAL DISORDER WITH INVOLUNTARY MOVEMENTS: GNAO1
